Organism: Homo sapiens
Source: TransmiR v3, ChIP-seq

Level 1: binding at a predicted promoter (71):
- hsa-mir-10396a
- hsa-mir-1200
- hsa-mir-12128
- hsa-mir-12136
- hsa-mir-1243
- hsa-mir-129-2
- hsa-mir-15a
- hsa-mir-16-1
- hsa-mir-197
- hsa-mir-198
- hsa-mir-2278
- hsa-mir-23b
- hsa-mir-24-1
- hsa-mir-27b
- hsa-mir-29b-2
- hsa-mir-29c
- hsa-mir-30c-1
- hsa-mir-30e
- hsa-mir-3119-2
- hsa-mir-3124
- hsa-mir-3128
- hsa-mir-3135a
- hsa-mir-3148
- hsa-mir-3155a
- hsa-mir-3183
- hsa-mir-3193
- hsa-mir-3198-2
- hsa-mir-342
- hsa-mir-3613
- hsa-mir-3622a
- hsa-mir-3648-2
- hsa-mir-3659
- hsa-mir-3678
- hsa-mir-3679
- hsa-mir-3688-2
- hsa-mir-3908
- hsa-mir-3923
- hsa-mir-3940
- hsa-mir-422a
- hsa-mir-4301
- hsa-mir-4637
- hsa-mir-4658
- hsa-mir-4666a
- hsa-mir-4699
- hsa-mir-4735
- hsa-mir-4746
- hsa-mir-4781
- hsa-mir-483
- hsa-mir-4999
- hsa-mir-548s
- hsa-mir-5692c-2
- hsa-mir-578
- hsa-mir-603
- hsa-mir-606
- hsa-mir-607
- hsa-mir-6072
- hsa-mir-6081
- hsa-mir-626
- hsa-mir-629
- hsa-mir-640
- hsa-mir-6510
- hsa-mir-670
- hsa-mir-6718
- hsa-mir-6730
- hsa-mir-6843
- hsa-mir-7107
- hsa-mir-7855
- hsa-mir-8063
- hsa-mir-8065
- hsa-mir-8082
- hsa-mir-8086

Level 2: binding at a promoter supported by high-throughput data (25):
hsa-mir-210 hsa-mir-6749 hsa-mir-6516 hsa-mir-1233-1 hsa-mir-3654 hsa-mir-3125 hsa-mir-4485 hsa-mir-148b hsa-mir-6894 hsa-mir-340 hsa-mir-2467 hsa-mir-489 hsa-mir-4651 hsa-mir-4721 hsa-mir-4440 hsa-mir-4441 hsa-mir-642a hsa-mir-4511 hsa-mir-943 hsa-mir-653 hsa-mir-6791 hsa-mir-1233-2 hsa-mir-1292 hsa-mir-6895 hsa-mir-6750

Transcription factor: PDX1 (pancreatic and duodenal homeobox 1)
